f2rl1
Homo sapiens, Harmonizome dataset GeneRIF Biological Term Annotations

coagulation factor II (thrombin) receptor-like 1. Coagulation factor II (thrombin) receptor-like 1 (F2RL1) is a member of the large family of 7-transmembrane-region receptors that couple to guanosine-nucleotide-binding proteins. F2RL1 is also a member of the protease-activated receptor family. It is activated by trypsin, but not by thrombin. It is activated by proteolytic cleavage of its extracellular amino terminus. The new amino terminus functions as a tethered ligand and activates the receptor. The F2RL1 gene contains two exons and is widely expressed in human tissues. The predicted protein sequence is 83% identical to the mouse receptor sequence. [provided by RefSeq, Jul 2008] (NCBI Entrez Gene Database, 2150)

Set type: biological term
Association: gene-biological term associations from literature-supported statements describing functions of genes
Measurement: association by literature curation

Genes (2):
CXADR, F2RL1
